# GOBP_POSITIVE_REGULATION_OF_INTRACELLULAR_TRANSPORT

Organism: Mus musculus
Source: MSigDB 2026.2.Mm, GO biological process

positive regulation of intracellular transport

Members (149):
Camk4, Chrm1, Stk11, Tnfrsf1a, Rasl2-9, Bag3, Asph, Mdm2, Hcls1, Vps11, Kif5b, Eipr1, Prpf4b, Cdh1, Mllt6, Rab29, Plk3, Prkd1, Msn, Cdk1, Ptgs2, Ergic3, Fam170a, Smo, Ran,
Cep290, Gas6, Ncbp2, Ubr5, Flna, Arf1, Gli3, Kif20b, Pcnt, Ctdspl2, Fez1, Scp2, Anp32b, Tpr, Pla2g4e, Dctn1, Emd, Cep131, Brca1, Tardbp, Nedd4, Efcab7, Hsp90aa1, 1700009N14Rik, Pdcd10,
Mtmr2, Tbc1d20, Uaca, Riok2, Psen1, Hdac3, Gsk3b, Zic1, Jup, Ptpn22, Zpr1, Camk1, Hyal2, Ezr, Nutf2, Zfand1, Dab2, Spag5, Sfn, Prkcq, Ep300, Akt1, Ice1, Pik3r1, Pik3r2,
Ipo5, Khdrbs1, Tenm1, Actn2, Ripor1, Strit1, Akap5, Ehd1, Shh, Mapk14, B3gat3, Ywhae, Chp2, Trim28, Xbp1, Oaz2, Dync1h1, Numa1, Zdhhc2, Ppm1a, Prkaca, Rdx, Lep, Jak2, Ptpn23,
Atp2a1, Stx11, Il6, Prr5l, Kif3a, Oaz3, Caly, Rbm22, Nrde2, Pgap1, Hsp90ab1, Xpo4, Ldlrap1, Map2, Sirt6, Vamp2, Rapgef3, Zc3h12a, Mecp2, Gper1, Grk2, Ehd2, Ptpn5, Commd1, Oaz1,
Ect2, Rab21, Mavs, Cpsf6, Wipf1, Borcs5, Pcm1, Anxa2, Mapk1, Rufy4, Dmap1, Sorl1, Prkcd, Tek, Ifng, Abca12, Rufy3, Nf2, Stx18, Trim46, Dhx9, Tgfb1, Mlc1, Cdc42

Exact source: GO:0032388
